Organism: Homo sapiens
Source: Enrichr library Azimuth 2023
Set type: marker genes of a cell type
Resource: https://azimuth.hubmapconsortium.org/

Genes (9):
- A2M (alpha-2-macroglobulin)
- ARHGAP28 (Rho GTPase activating protein 28)
- CCBE1 (collagen and calcium binding EGF domains 1)
- FAT3 (FAT atypical cadherin 3)
- MEOX2 (mesenchyme homeobox 2)
- NALF1 (NALCN channel auxiliary factor 1)
- PLEKHH2 (pleckstrin homology, MyTH4 and FERM domain containing H2)
- PRKCB (protein kinase C beta)
- SLIT2 (slit guidance ligand 2)

Gene list: Fetal Development-L2-Lung-Stromal Cells
